microRNA set: Highly expressed in Endothelial cell arterial
Species: Homo sapiens
Database: miEAA, Cellular miRNAome Highly expressed mature

microRNAs (13):
- hsa-let-7a-5p
- hsa-let-7f-5p
- hsa-miR-100-5p
- hsa-miR-10a-5p
- hsa-miR-126-3p
- hsa-miR-126-5p
- hsa-miR-21-5p
- hsa-miR-22-3p
- hsa-miR-222-3p
- hsa-miR-27a-3p
- hsa-miR-30a-5p
- hsa-miR-92a-3p
- hsa-miR-99b-5p
